Liver organic anion transporter 1 (SLCO1B1)
Therapeutic Target Database, literature-reported target

Gene: SLCO1B1
Synonyms: Solute carrier organic anion transporter family member 1B1; Solute carrier family 21 member 6; Sodium-independent organic anion-transporting polypeptide 2; SLC21A6; OATPC; OATP2; OATP-C; OATP-2; Liver-specific organic anion transporter 1; LST1; LST-1
Class: Organo anion transporter
Function: Involved in the clearance of bile acids and organic anions from the liver. Mediates the Na(+)-independent uptake of organic anions such as pravastatin, taurocholate, methotrexate, dehydroepiandrosterone sulfate, 17-beta-glucuronosyl estradiol, estrone sulfate, prostaglandin E2, thromboxane B2, leukotriene C3, leukotriene E4, thyroxine and triiodothyronine.

Drugs by highest clinical status
Investigative: [3H]estradiol-17beta-glucuronide (modulator); [3H]estrone-3-sulphate (modulator)
